# 1-phosphatidylinositol-5-phosphate 4-kinase activity

Organism: Rattus norvegicus
Source: Gene Ontology annotations
Aspect: molecular function
Evidence codes: EXP inferred from experiment; IBA biological aspect of ancestor; IEA electronic annotation; ISO sequence orthology

Catalysis of the reaction: a 1-phosphatidyl-1D-myo-inositol 5-phosphate + ATP = a 1-phosphatidyl-1D-myo-inositol 4,5-bisphosphate + ADP + H+.

Genes annotated directly (3):
- Pip4k2b (phosphatidylinositol-5-phosphate 4-kinase type 2 beta): enables, EXP PMID:9685379; IEA; IBA
- Pip4k2c (phosphatidylinositol-5-phosphate 4-kinase type 2 gamma): enables, EXP PMID:9685379; IEA; IBA
- Pip4k2a (phosphatidylinositol-5-phosphate 4-kinase type 2 alpha): enables, EXP PMID:20204506; IEA; IBA; ISO

Identifier: GO:0016309
Synonyms: PIP4K
Parent terms: is a phosphatidylinositol kinase activity
